Organism: Danio rerio
Source: Gene Ontology annotations
Aspect: molecular function
Evidence codes: IBA biological aspect of ancestor; IEA electronic annotation; ISS sequence or structural similarity

Genes annotated directly (4):
- st8sia7.1: enables, IEA; IBA
- st8sia5: enables, IBA; ISS PMID:15843597
- st8sia6: enables, IBA; ISS PMID:15843597
- st8sia1: enables, IEA; IBA; ISS PMID:15843597

GO term: alpha-N-acetylneuraminate alpha-2,8-sialyltransferase activity
Catalysis of the reaction: CMP-N-acetylneuraminate + alpha-N-acetylneuraminyl-(2->3)-beta-D-galactosyl-R = CMP + alpha-N-acetylneuraminyl-(2->8)-alpha-N-acetylneuraminyl-(2->3)-beta-D-galactosyl-R.
Identifier: GO:0003828
Synonyms: alpha-N-acetylneuraminide alpha-2,8-sialyltransferase activity
Parent terms: is a sialyltransferase activity
